# positive regulation of hormone secretion (GO:0046887)

Organism: Rattus norvegicus
Source: miEAA, GO Annotations indirect mature

microRNAs (3):
- rno-miR-128-3p
- rno-miR-146a-5p
- rno-miR-181a-5p
